Gene set: Dystonia 3 torsion X-linked
Species: Homo sapiens
Database: Enrichr library Rare Diseases AutoRIF Gene Lists
Set type: genes associated with a disease
Resource: https://amp.pharm.mssm.edu/geneshot/

Genes (12):
ANG ATP7A ATRX BTK CIT GPI PCNA POU3F4 PRKN STS TAF1 TOR1A
